Organism: Xenopus tropicalis
Source: Alliance of Genome Resources disease annotations
Evidence codes: IEA electronic annotation

Associated genes (1):
- asah1 (N-acylsphingosine amidohydrolase (acid ceramidase) 1): implicated via orthology, IEA based on ASAH1 (Hsa), Asah1 (Mmu)

Disease: Farber lipogranulomatosis
A lipid storage disease that is characterized by abnormalities in swallowing, cognition, joint function, and central nervous system due to a deficiency in the enzyme ceramidase that results in sphingolipids deposition.
Identifier: DOID:0050464
Synonyms: AC deficiency; acid ceramidase deficiencies; acid ceramidase deficiency; ceramidase deficiencies; Ceramidase Deficiency; Farber's Disease
Parent terms: is a sphingolipidosis; is a lipid storage disease
